Structure: lymph node
Species: Mus musculus
Database: Alliance of Genome Resources curated wild-type expression
Identifier: EMAPA:35523
Parent terms: part of hemolymphoid system; part of immune system
Child terms with annotated genes: inguinal lymph node (13); lymph node capsule (7); lymph node cortex (6); lymph node endothelium (2); lymph node follicle (8); lymph node medulla (6); abdominal lymph node (183); cervical lymph node (1); lymph node trabeculum (1); lymph node subcortical sinus (1); lymph node T cell domain (1)
Aspect: anatomical structure

Genes expressed here (602):
- A4galt: (TS28, knock-in reporter) PMID:24194600
- Abca17: (TS28, knock-in reporter) PMID:24194600
- Abca7: (TS28, northern) PMID:11435699
- Abcc12: (TS28, RT-PCR) PMID:12801629
- Abcf1: (TS28, knock-in reporter) PMID:28542262
- Abcg2: (TS28, knock-in reporter) PMID:24194600
- Abcg4: (TS28, RT-PCR) PMID:12137944
- Acap1: (TS28, knock-in reporter) PMID:24194600
- Ackr4 (atypical chemokine receptor 4): (TS28, RT-PCR)
- Acsf2: (TS28, knock-in reporter) PMID:24194600
- Acvrl1: (TS28, RT-PCR); (TS28, knock-in reporter)
- Adam21: (TS28, RT-PCR)
- Adamts18 (ADAM metallopeptidase with thrombospondin type 1 motif 18): (TS28, RT-PCR) PMID:27638769
- Adamts4: (TS28, RT-PCR)
- Adamts5: (TS28, RT-PCR); (TS28, knock-in reporter)
- Adar: (TS28, knock-in reporter) PMID:24194600
- Adck2: (TS28, knock-in reporter) PMID:24194600
- Adcy3: (TS28, RT-PCR)
- Adcy4: (TS28, RT-PCR)
- Adcy7: (TS28, RT-PCR); (TS28, knock-in reporter)
- Adcyap1r1: (TS28, knock-in reporter) PMID:24194600
- Adgre1: (TS27, immunohistochemistry) PMID:17628549; (TS28, immunohistochemistry) PMID:33542915; 1 more
- Adgre5: (TS28, knock-in reporter); (TS28, RT-PCR)
- Adipor1: (TS28, RT-PCR)
- Adipor2: (TS28, knock-in reporter); (TS28, knock-in reporter) PMID:24194600; 1 more
- Aff1: (TS28, northern) PMID:9880680
- Agpat1: (TS28, knock-in reporter) PMID:24194600
- Ahnak (AHNAK nucleoprotein): (TS28, knock-in reporter) PMID:24194600
- Aicda: (TS28, RT-PCR) PMID:15448152
- Aire (autoimmune regulator): (TS28, northern) PMID:10925280; (TS28, RT-PCR) PMID:17599412
- Akap11: (TS28, knock-in reporter) PMID:24194600
- Aldh1a3: (TS28, knock-in reporter) PMID:24194600
- Alg2: (TS28, knock-in reporter) PMID:24194600
- Angpt2: (TS27, immunohistochemistry) PMID:18836739
- Ankk1: (TS28, RT-PCR) PMID:19853839
- Ap4e1: (TS28, knock-in reporter) PMID:24194600
- Apln: (TS28, knock-in reporter) PMID:24194600
- Aqp1: (TS28, knock-in reporter) PMID:24194600
- Araf: (TS28, northern) PMID:1690378
- Arf6: (TS27, RNA in situ) PMID:21069828
- Arg1: (TS27, RNA in situ) PMID:12049781
- Arglu1: (TS28, RT-PCR) PMID:30698747
- Arhgdib: (TS28, northern) PMID:7512369
- Arhgef10: (TS28, knock-in reporter) PMID:24194600
- Arhgef11: (TS28, knock-in reporter) PMID:24194600
- Arid3a: (TS28, knock-in reporter) PMID:24194600
- Arpc5l: (TS28, knock-in reporter) PMID:24194600
- Atf2: (TS28, knock-in reporter) PMID:24194600
- Atg3: (TS28, knock-in reporter) PMID:24194600
- Atg4b: (TS28, knock-in reporter) PMID:24194600
- Atm: (TS28, northern) PMID:10716718
- Atn1: (TS28, knock-in reporter) PMID:24194600
- Atp13a2: (TS28, knock-in reporter) PMID:24194600
- Atp2a2: (TS28, knock-in reporter) PMID:24194600
- Atp5mk: (TS28, knock-in reporter) PMID:24194600
- Atp5po: (TS28, knock-in reporter) PMID:24194600
- Atp8a1: (TS28, RT-PCR)
- Avpr1a: (TS28, RT-PCR)
- Avpr1b: (TS28, RT-PCR)
- Axl: (TS28, knock-in reporter); (TS28, RT-PCR)
- B3galnt1: (TS28, RT-PCR)
- B3galt2: (TS28, knock-in reporter); (TS28, RT-PCR)
- B3galt5: (TS28, RT-PCR)
- B3gnt2: (TS28, RT-PCR)
- B3gnt3: (TS28, RT-PCR)
- Bach1: (TS28, knock-in reporter) PMID:24194600
- Bcl2: (TS28, nuclease S1) PMID:7607090
- Bcl2l1: (TS28, northern) PMID:7607090; (TS28, nuclease S1) PMID:7607090
- Bcl3: (TS28, knock-in reporter) PMID:24194600
- Bcl6: (TS28, northern) PMID:7478591
- Bdkrb1: (TS28, RT-PCR)
- Bex6: (TS28, knock-in reporter) PMID:24194600
- Bhlhe40: (TS28, knock-in reporter) PMID:24194600
- Borcs6: (TS28, knock-in reporter) PMID:24194600
- Btbd1: (TS28, knock-in reporter) PMID:24194600
- Btg2: (TS28, RNA in situ) PMID:18195048
- C1qb: (TS28, knock-in reporter) PMID:24194600
- C1ql3 (C1q-like 3): (TS28, RT-PCR) PMID:21378161
- C1qtnf9: (TS28, RT-PCR) PMID:18787108
- Cacna1c: (TS28, knock-in reporter); (TS28, RT-PCR)
- Cacna2d3: (TS28, RT-PCR)
- Cacng3: (TS28, RT-PCR)
- Cacng4: (TS28, knock-in reporter)
- Calcr: (TS28, RT-PCR)
- Calu (calumenin): (TS28, northern) PMID:9218460
- Capn7: (TS28, RT-PCR); (TS28, knock-in reporter)
- Casp12: (TS28, knock-in reporter); (TS28, RT-PCR)
- Cck: (TS28, knock-in reporter) PMID:24194600; (TS28, RT-PCR)
- Ccnb1: (TS28, knock-in reporter) PMID:24194600
- Ccng1: (TS28, northern) PMID:8626390
- Ccr1l1: (TS28, RT-PCR)
- Ccr6: (TS28, knock-in reporter); (TS28, RT-PCR)
- Ccr7: (TS28, knock-in reporter); (TS28, RT-PCR)
- Ccr9: (TS28, northern) PMID:10229797
- Cd207: (TS28, immunohistochemistry) PMID:33542915
- Cd248: (TS27, immunohistochemistry) PMID:17628549; (TS28, immunohistochemistry) PMID:17628549
- Cd2ap: (TS28, immunohistochemistry) PMID:18177421
- Cd2bp2: (TS28, RT-PCR) PMID:26082520; (TS28, western) PMID:26082520
- Cd3e: (TS27, immunohistochemistry) PMID:17628549; (TS28, immunohistochemistry) PMID:9990064; 1 more
- Cd4: (TS28, immunohistochemistry) PMID:34037780; (TS27, immunohistochemistry) PMID:27623309
- Cd8a: (TS28, immunohistochemistry) PMID:34037780
- Cd99: (TS28, immunohistochemistry) PMID:15978751
- Cdc34 (cell division cycle 34): (TS28, knock-in reporter) PMID:24194600
- Cdc42: (TS28, knock-in reporter) PMID:24194600
- Cdca5 (cell division cycle associated 5): (TS28, knock-in reporter) PMID:24194600
- Cds1: (TS28, RNA in situ) PMID:16023307
- Cds2: (TS28, RNA in situ) PMID:16023307
- Celsr2: (TS28, RT-PCR)
- Cenpu: (TS28, RNA in situ) PMID:23724000
- Cer1: (TS28, RT-PCR)
- Cfl1: (TS28, western) PMID:15649475
- Chd2: (TS28, RT-PCR) PMID:16810678
- Chic2: (TS28, knock-in reporter) PMID:24194600
- Chmp4c: (TS28, knock-in reporter) PMID:24194600
- Chrdl1: (TS28, RNA in situ) PMID:11401399
- Chrna2: (TS28, RT-PCR)
- Chst2: (TS28, RNA in situ) PMID:10435581; (TS28, RNA in situ) PMID:9712885; 1 more
- Chst3: (TS28, knock-in reporter); (TS28, RT-PCR)
- Chst4 (carbohydrate sulfotransferase 4): (TS28, RNA in situ) PMID:10435581
- Chst7: (TS28, northern) PMID:10913333
- Chtf18: (TS28, knock-in reporter) PMID:24194600
- Cib1: (TS28, knock-in reporter) PMID:24194600
- Cisd1: (TS28, RT-PCR) PMID:17376863
- Cited4: (TS28, knock-in reporter) PMID:24194600
- Clca2: (TS28, RT-PCR)
- Clec2i: (TS28, knock-in reporter) PMID:24194600
- Clec4d: (TS28, northern) PMID:9660840
- Clptm1: (TS28, immunohistochemistry) PMID:7547685
- Clpx: (TS28, knock-in reporter) PMID:24194600
- Clspn: (TS28, knock-in reporter) PMID:24194600
- Cmtr2: (TS28, knock-in reporter) PMID:24194600
- Cnbp: (TS28, knock-in reporter) PMID:24194600
- Cnppd1: (TS28, knock-in reporter) PMID:24194600
- Cnr2 (cannabinoid receptor 2): (TS28, RT-PCR)
- Col18a1: (TS28, knock-in reporter) PMID:24194600
- Commd9: (TS28, knock-in reporter) PMID:24194600
- Comt: (TS28, knock-in reporter) PMID:24194600
- Coq2: (TS28, knock-in reporter) PMID:24194600
- Cp: (TS28, knock-in reporter) PMID:24194600
- Cr1l: (TS28, knock-in reporter) PMID:24194600
- Cript: (TS28, knock-in reporter) PMID:24194600
- Ctdsp1: (TS28, knock-in reporter) PMID:24194600
- Ctnnbip1: (TS28, knock-in reporter) PMID:24194600
- Ctsc: (TS28, RT-PCR)
- Ctso: (TS28, knock-in reporter) PMID:24194600
- Cttn: (TS28, knock-in reporter) PMID:24194600
- Cul1: (TS28, western) PMID:10531039
- Cxcr3: (TS28, RT-PCR)
- Cxcr4: (TS28, northern) PMID:8962122
- Cyb5d1: (TS28, knock-in reporter) PMID:24194600
- Cyb5d2: (TS28, RT-PCR) PMID:19968755
- D1Pas1: (TS28, knock-in reporter) PMID:24194600
- Dbn1: (TS28, knock-in reporter) PMID:24194600
- Dbr1: (TS28, knock-in reporter) PMID:24194600
- Dcaf10: (TS28, knock-in reporter) PMID:24194600
- Dcc: (TS28, RT-PCR) PMID:8570174
- Dcpp1: (TS28, RT-PCR) PMID:16239302
- Dctn2: (TS28, knock-in reporter) PMID:24194600
- Ddrgk1: (TS28, knock-in reporter) PMID:24194600
- Dennd2d: (TS28, knock-in reporter) PMID:24194600
- Dgkd: (TS28, RT-PCR) PMID:17021016
- Dhx30: (TS28, knock-in reporter) PMID:24194600
- Dll4: (TS28, RNA in situ) PMID:10837024
- Dnaja1: (TS28, knock-in reporter) PMID:24194600
- Dnajb12 (DnaJ heat shock protein family (Hsp40) member B12): (TS28, knock-in reporter) PMID:24194600
- Dnajc14: (TS28, knock-in reporter) PMID:24194600
- Dnajc16: (TS28, knock-in reporter) PMID:24194600
- Dnajc9 (DnaJ heat shock protein family (Hsp40) member C9): (TS28, knock-in reporter) PMID:24194600
- Dnttip1: (TS28, knock-in reporter) PMID:24194600
- Dok2: (TS28, western) PMID:10428862
- Dpp8 (dipeptidylpeptidase 8): (TS28, western) PMID:19581630
- Dsc3: (TS28, knock-in reporter) PMID:24194600
- Dstn: (TS28, western) PMID:15649475
- Ebf3 (early B cell factor 3): (TS28, RT-PCR) PMID:24786561
- Eef1akmt2 (EEF1A lysine methyltransferase 2): (TS28, knock-in reporter) PMID:24194600
- Efemp2: (TS28, RT-PCR); (TS28, knock-in reporter)
- Elof1: (TS28, knock-in reporter) PMID:24194600
- Emc8 (ER membrane protein complex subunit 8): (TS28, knock-in reporter) PMID:24194600
- Epas1: (TS28, knock-in reporter) PMID:24194600
- Eps8: (TS28, RT-PCR) PMID:14565974
- Eps8l1: (TS28, RT-PCR) PMID:14565974
- Eps8l2: (TS28, RT-PCR) PMID:14565974
- Erap1: (TS28, RT-PCR)
- Erbb2 (erb-b2 receptor tyrosine kinase 2): (TS27, immunohistochemistry) PMID:7887448
- Ermp1: (TS28, knock-in reporter) PMID:24194600
- Esrra: (TS28, knock-in reporter) PMID:24194600; (TS28, knock-in reporter)
- Esrrg: (TS28, knock-in reporter); (TS28, RT-PCR)
- Esyt3: (TS28, knock-in reporter) PMID:24194600
- Evl: (TS28, knock-in reporter) PMID:24194600
- Exosc8: (TS28, knock-in reporter) PMID:24194600
- Ezh1: (TS28, RT-PCR) PMID:9584197
- Ezh2: (TS28, RT-PCR) PMID:9584197
- Fadd: (TS28, western) PMID:31519886
- Faim: (TS28, RT-PCR) PMID:11483211
- Faim2: (TS28, RT-PCR)
- Fam120b: (TS28, knock-in reporter) PMID:24194600
- Fastkd5: (TS28, knock-in reporter) PMID:24194600
- Fbxo11: (TS28, knock-in reporter) PMID:24194600
- Fbxo30: (TS28, knock-in reporter) PMID:24194600
- Fcer2a: (TS28, immunohistochemistry) PMID:33542915
- Fcgbp (Fc fragment of IgG binding protein): (TS28, knock-in reporter) PMID:24194600
- Fdxacb1: (TS28, knock-in reporter) PMID:24194600
- Fermt1: (TS28, northern) PMID:16876785
- Fermt2: (TS28, northern) PMID:16876785
- Fermt3: (TS28, northern) PMID:16876785; (TS28, western) PMID:16876785
- Fgf21: (TS28, RT-PCR) PMID:28336912
- Fkbp7: (TS28, northern) PMID:9806833
- Flt4: (TS28, RT-PCR) PMID:21705651
- Foxo1: (TS28, knock-in reporter) PMID:24194600
- Foxo3: (TS28, knock-in reporter) PMID:24194600
- Foxp1: (TS28, knock-in reporter) PMID:24194600
- Fras1 (Fraser extracellular matrix complex subunit 1): (TS28, RT-PCR) PMID:17462874
- Frem1: (TS28, RT-PCR) PMID:17462874
- Frem2: (TS28, RT-PCR) PMID:17462874
- Frzb (frizzled-related protein): (TS28, RT-PCR)
- Furin: (TS28, knock-in reporter) PMID:24194600
- Fzd1: (TS28, knock-in reporter); (TS28, RT-PCR)
- Fzd10 (frizzled class receptor 10): (TS28, RT-PCR)
- Fzd6: (TS28, RT-PCR)
- Fzd8: (TS28, RT-PCR)
- Gabarapl2: (TS28, knock-in reporter) PMID:24194600
- Gabbr1: (TS28, RT-PCR); (TS28, knock-in reporter)
- Gabra3: (TS28, RT-PCR)
- Gabra4: (TS28, RT-PCR)
- Gabrq: (TS28, RT-PCR)
- Gal: (TS28, knock-in reporter) PMID:24194600
- Galp: (TS28, knock-in reporter) PMID:24194600
- Gba1: (TS28, RNA in situ) PMID:11749048; (TS27, RNA in situ) PMID:11749048
- Gdnf: (TS28, RT-PCR) PMID:12884298
- Gfod1: (TS28, knock-in reporter) PMID:24194600
- Gfod2: (TS28, knock-in reporter) PMID:24194600
- Gfpt1: (TS28, knock-in reporter) PMID:24194600
- Gimap6: (TS28, knock-in reporter) PMID:24194600
- Gimap8: (TS28, knock-in reporter) PMID:24194600
- Gosr2: (TS28, knock-in reporter) PMID:24194600
- Gpr137b: (TS28, knock-in reporter) PMID:24194600
- Gpr151: (TS28, RT-PCR)
- Gpr183: (TS28, knock-in reporter) PMID:24194600
- Gpr19: (TS28, RT-PCR)
- Gpr37: (TS28, RT-PCR)
- Gpr6: (TS28, RT-PCR)
- Gpr87: (TS28, knock-in reporter) PMID:24194600
- Grik5: (TS28, RT-PCR)
- Grk5: (TS28, knock-in reporter); (TS28, RT-PCR)
- Grm3: (TS28, RT-PCR)
- Grm7: (TS28, knock-in reporter)
- Gsk3b: (TS28, RT-PCR); (TS28, knock-in reporter)
- Gucy2g (guanylate cyclase 2g): (TS28, RT-PCR) PMID:14713286
- H2-M2: (TS28, immunohistochemistry) PMID:33542915
- H2-Q5: (TS28, northern) PMID:8429526; (TS27, northern) PMID:8429526
- Hbb-bh2: (TS28, knock-in reporter) PMID:24194600
- Hbq1a: (TS28, knock-in reporter) PMID:24194600
- Hcrtr1: (TS28, RT-PCR)
- Hdac10: (TS28, knock-in reporter) PMID:24194600
- Hectd2: (TS28, knock-in reporter) PMID:24194600
- Heg1: (TS28, knock-in reporter) PMID:24194600
- Hemgn: (TS28, knock-in reporter) PMID:24194600
- Hif1a: (TS28, RNase protection) PMID:9558407
- Hlx: (TS28, RNase protection) PMID:1672660
- Hnf4a: (TS28, RT-PCR) PMID:18803630
- Hsf1: (TS28, knock-in reporter) PMID:24194600
- Htr1b: (TS28, knock-in reporter) PMID:24194600
- Htr2b: (TS28, RT-PCR)
- Htr7: (TS28, RT-PCR)
- Igfbp3: (TS28, knock-in reporter) PMID:24194600
- Ikzf3: (TS28, knock-in reporter) PMID:24194600
- Ikzf5: (TS28, knock-in reporter) PMID:24194600
- Il11ra1: (TS28, RT-PCR) PMID:9073505
- Il11ra2: (TS28, RT-PCR) PMID:9073505
- Il15: (TS28, knock-in reporter) PMID:24194600
- Il1rl1: (TS28, RNase protection) PMID:8131748
- Il6st: (TS28, knock-in reporter) PMID:24194600
- Il7: (TS28, knock-in reporter) PMID:22786774
- Ilk (integrin linked kinase): (TS28, knock-in reporter) PMID:24194600
- Ing2: (TS28, knock-in reporter) PMID:24194600
- Ins2: (TS28, RT-PCR) PMID:17599412
- Ints12: (TS28, knock-in reporter) PMID:24194600
- Ipo8: (TS28, knock-in reporter) PMID:24194600
- Ism1: (TS28, RT-PCR) PMID:24675886
- Itgae: (TS28, knock-in reporter) PMID:24194600
- Itgam: (TS28, immunohistochemistry) PMID:23499552
- Itgax: (TS27, immunohistochemistry) PMID:17628549; (TS28, immunohistochemistry) PMID:17628549; 1 more
- Itln1: (TS28, immunohistochemistry) PMID:15222482
- Iws1: (TS28, immunohistochemistry) PMID:30208029
- Izumo1r: (TS28, knock-in reporter) PMID:24194600
- Jup: (TS28, knock-in reporter) PMID:24194600
- Kcnq2: (TS28, RT-PCR)
- Kdr: (TS28, northern) PMID:8034026
- Kif1b (kinesin family member 1B): (TS28, knock-in reporter) PMID:24194600
- Kif2c: (TS28, knock-in reporter) PMID:24194600
- Klf7: (TS28, knock-in reporter) PMID:24194600
- Klhdc7a: (TS28, knock-in reporter) PMID:24194600
- Krt17: (TS28, knock-in reporter) PMID:24194600
- Laptm5: (TS28, northern) PMID:8661146
- Lats2: (TS28, knock-in reporter); (TS28, RT-PCR)
- Lepr: (TS28, knock-in reporter) PMID:24194600
- Lgals3: (TS28, knock-in reporter) PMID:24194600
- Lifr: (TS28, knock-in reporter) PMID:24194600
- Lima1 (LIM domain and actin binding 1): (TS28, knock-in reporter) PMID:24194600
- Lmbr1: (TS28, RT-PCR)
- Lmbr1l: (TS28, RT-PCR)
- Lmo4: (TS28, western) PMID:15805422
- Lpar1: (TS28, knock-in reporter) PMID:24194600
- Lpar6: (TS28, knock-in reporter) PMID:24194600
- Lpp: (TS28, knock-in reporter) PMID:24194600
- Lrp1: (TS28, knock-in reporter) PMID:24194600; (TS28, RT-PCR) PMID:15963947
- Lrp5: (TS28, RT-PCR)
- Lrrk1: (TS28, northern) PMID:18045479; (TS28, knock-in reporter) PMID:24194600
- Lrrk2: (TS28, northern) PMID:18045479
- Ltbr: (TS28, northern) PMID:8586432
- Lyve1: (TS27, immunohistochemistry) PMID:27623309; (TS28, immunohistochemistry) PMID:27623309; 2 more
- Macir: (TS28, knock-in reporter) PMID:24194600
- Mapkapk2: (TS28, knock-in reporter); (TS28, RT-PCR)
- Marchf3: (TS28, knock-in reporter) PMID:24194600
- Mars2: (TS28, knock-in reporter) PMID:24194600
- Marveld2: (TS28, knock-in reporter) PMID:24194600
- Mast3: (TS28, knock-in reporter) PMID:24194600
- Mat2a: (TS28, knock-in reporter) PMID:24194600
- Mcm10: (TS28, RT-PCR) PMID:21693137
- Mdp1: (TS28, knock-in reporter) PMID:24194600
- Med11 (mediator complex subunit 11): (TS28, knock-in reporter) PMID:24194600
- Mlkl (mixed lineage kinase domain-like): (TS28, western) PMID:31519886
- Mlx (MAX-like protein X): (TS28, knock-in reporter) PMID:24194600
- Mmp16: (TS28, knock-in reporter) PMID:24194600; (TS28, RT-PCR)
- Mmp17: (TS28, knock-in reporter); (TS28, RT-PCR)
- Mob2: (TS28, knock-in reporter) PMID:24194600
- Mrm3: (TS28, knock-in reporter) PMID:24194600
- Mrpl51: (TS28, knock-in reporter) PMID:24194600
- Mrps18c: (TS28, knock-in reporter) PMID:24194600
- Mrps25: (TS28, knock-in reporter) PMID:24194600
- Msc: (TS28, RNase protection) PMID:9767165
- Mtch2: (TS28, knock-in reporter) PMID:24194600
- Mtmr1: (TS28, RT-PCR)
- Mtmr2: (TS28, knock-in reporter); (TS28, RT-PCR)
- Mtmr3: (TS28, knock-in reporter) PMID:24194600
- Naip1 (NLR family, apoptosis inhibitory protein 1): (TS28, RT-PCR)
- Napsa: (TS28, RNA in situ) PMID:11575428
- Nbr1: (TS28, knock-in reporter) PMID:24194600
- Ncald: (TS28, knock-in reporter) PMID:24194600
- Ncbp3: (TS28, knock-in reporter) PMID:24194600
- Nckap1: (TS28, RT-PCR) PMID:19015308
- Nckap1l: (TS28, RT-PCR) PMID:19015308
- Ndufv1: (TS28, knock-in reporter) PMID:24194600
- Nedd4: (TS28, knock-in reporter) PMID:24194600
- Nek2: (TS28, knock-in reporter) PMID:24194600
- Nek7: (TS28, knock-in reporter) PMID:24194600
- Nin: (TS28, knock-in reporter) PMID:24194600
- Noc4l (NOC4 like): (TS28, RT-PCR) PMID:28012024
- Notch1: (TS28, knock-in reporter) PMID:24194600
- Npsr1: (TS28, knock-in reporter) PMID:24194600
- Nr2f1: (TS28, knock-in reporter) PMID:24194600
- Nr2f6: (TS28, RT-PCR) PMID:18701084
- Nr3c1: (TS28, RT-PCR) PMID:30698747
- Nron: (TS28, RT-PCR) PMID:16141075
- Nsd3: (TS28, knock-in reporter) PMID:24194600
- Nsrp1: (TS28, western) PMID:34037780
- Nsun5: (TS28, knock-in reporter) PMID:24194600
- Nt5c3 (5'-nucleotidase, cytosolic III): (TS28, northern) PMID:11180800
- Ntaq1: (TS28, knock-in reporter) PMID:24194600
- Nup37 (nucleoporin 37): (TS28, knock-in reporter) PMID:24194600
- Nusap1: (TS28, northern) PMID:20807801
- Nxn: (TS28, knock-in reporter) PMID:24194600
- Odc1: (TS28, knock-in reporter) PMID:24194600
- Ogn: (TS28, knock-in reporter) PMID:24194600
- Olr1: (TS28, RT-PCR) PMID:18474940
- Oprd1: (TS28, RT-PCR)
- Osbp: (TS28, RT-PCR) PMID:12215260
- Osbpl10: (TS28, RT-PCR) PMID:12215260
- Osbpl11: (TS28, RT-PCR) PMID:12215260
- Osbpl1a: (TS28, RT-PCR) PMID:12215260
- Osbpl2: (TS28, RT-PCR) PMID:12215260
- Osbpl3: (TS28, RT-PCR) PMID:12215260
- Osbpl5: (TS28, RT-PCR) PMID:12215260
- Osbpl6: (TS28, RT-PCR) PMID:12215260
- Osbpl7: (TS28, RT-PCR) PMID:12215260
- Osbpl8: (TS28, RT-PCR) PMID:12215260
- Osbpl9: (TS28, RT-PCR) PMID:12215260
- Osr2: (TS28, RT-PCR) PMID:23872338
- Otud4: (TS28, knock-in reporter) PMID:24194600
- P2rx4: (TS28, knock-in reporter) PMID:24194600
- Pappa: (TS28, RT-PCR) PMID:21586553
- Pard3 (par-3 family cell polarity regulator): (TS28, knock-in reporter) PMID:24194600
- Parp16: (TS28, knock-in reporter) PMID:24194600
- Parp8: (TS28, knock-in reporter) PMID:24194600
- Pawr: (TS28, knock-in reporter) PMID:24194600
- Pcnx3: (TS28, knock-in reporter) PMID:24194600
- Pcsk5: (TS28, RNA in situ) PMID:16354705
- Pcx: (TS28, knock-in reporter) PMID:24194600
- Pde1b: (TS28, RT-PCR)
- Pde2a: (TS28, immunohistochemistry) PMID:19506089
- Pde7a: (TS28, RT-PCR) PMID:11027622
- Pdpn: (TS28, immunohistochemistry) PMID:17628549; (TS28, knock-in reporter) PMID:24194600; 2 more
- Pdzd8: (TS28, knock-in reporter) PMID:24194600
- Pecam1 (platelet/endothelial cell adhesion molecule 1): (TS27, immunohistochemistry) PMID:17628549; (TS27, immunohistochemistry) PMID:27623309; 2 more
- Peg10: (TS28, RT-PCR) PMID:15716091
- Pfdn6: (TS28, knock-in reporter) PMID:24194600
- Pfn1: (TS28, knock-in reporter) PMID:17049405
- Pglyrp3: (TS28, RT-PCR) PMID:15177568
- Pglyrp4: (TS28, RT-PCR) PMID:15177568
- Phkg2: (TS28, knock-in reporter) PMID:24194600
- Pibf1: (TS28, knock-in reporter) PMID:24194600
- Pigh: (TS28, knock-in reporter) PMID:24194600
- Pip4k2c: (TS28, knock-in reporter) PMID:24194600
- Pip5k1c: (TS28, knock-in reporter) PMID:24194600
- Pitrm1: (TS28, RT-PCR) PMID:19877269
- Pkn1: (TS28, knock-in reporter) PMID:24194600
- Pold2: (TS28, knock-in reporter) PMID:24194600
- Pon2 (paraoxonase 2): (TS28, knock-in reporter) PMID:24194600
- Ppard: (TS28, RT-PCR)
- Pparg: (TS28, RT-PCR) PMID:23840343
- Ppfia2: (TS28, knock-in reporter) PMID:24194600
- Ppm1f: (TS28, knock-in reporter); (TS28, RT-PCR)
- Ppm1g: (TS28, knock-in reporter); (TS28, RT-PCR)
- Ppp1r35: (TS28, knock-in reporter) PMID:24194600
- Ppp1r9b (protein phosphatase 1, regulatory subunit 9B): (TS28, knock-in reporter) PMID:24194600
- Ppp4r2: (TS28, knock-in reporter) PMID:24194600
- Ppp6r2: (TS28, knock-in reporter) PMID:24194600
- Prdx2 (peroxiredoxin 2): (TS28, northern) PMID:9714804
- Prelid1: (TS28, northern) PMID:22666421
- Prkab1: (TS28, knock-in reporter) PMID:24194600
- Prox1: (TS27, immunohistochemistry) PMID:27623309; (TS27, immunohistochemistry) PMID:18836739; 1 more
- Prpf6: (TS28, knock-in reporter) PMID:24194600
- Prss12: (TS28, knock-in reporter); (TS28, RT-PCR)
- Prss32: (TS28, RT-PCR) PMID:14583634
- Psen1: (TS28, knock-in reporter) PMID:24194600
- Psmf1: (TS28, knock-in reporter) PMID:24194600
- Ptcd3: (TS28, knock-in reporter) PMID:24194600
- Ptch2 (patched 2): (TS28, RT-PCR)
- Ptger1: (TS28, RT-PCR)
- Ptms: (TS28, knock-in reporter) PMID:24194600
- Ptpmt1 (protein tyrosine phosphatase, mitochondrial 1): (TS28, RT-PCR) PMID:15247229
- Ptpn18: (TS28, northern) PMID:8875997
- Ptprc (protein tyrosine phosphatase receptor type C): (TS28, immunohistochemistry) PMID:33542915; (TS28, immunohistochemistry) PMID:9990064; 2 more
- Ptpro (protein tyrosine phosphatase receptor type O): (TS28, RT-PCR)
- Rab11fip5: (TS28, knock-in reporter) PMID:24194600
- Rab4a: (TS28, knock-in reporter) PMID:24194600
- Raf1: (TS28, northern) PMID:1690378
- Rap2b: (TS28, knock-in reporter) PMID:24194600
- Rapgef1 (Rap guanine nucleotide exchange factor (GEF) 1): (TS28, knock-in reporter) PMID:24194600
- Rasa3: (TS28, knock-in reporter) PMID:24194600
- Rbl2: (TS28, knock-in reporter) PMID:24194600
- Rbm4b: (TS28, knock-in reporter) PMID:24194600
- Rbms1 (RNA binding motif, single stranded interacting protein 1): (TS28, knock-in reporter) PMID:24194600
- Rcan1 (regulator of calcineurin 1): (TS28, western) PMID:25783055; (TS28, RT-PCR) PMID:25783055
- Rcan2: (TS28, RT-PCR) PMID:25783055
- Rcan3: (TS28, RT-PCR) PMID:25783055
- Rcc2: (TS28, knock-in reporter) PMID:24194600
- Rdx: (TS28, knock-in reporter) PMID:24194600
- Rer1: (TS28, knock-in reporter) PMID:24194600
- Ret: (TS28, RT-PCR) PMID:12884298
- Rgp1: (TS28, knock-in reporter) PMID:24194600
- Rgs2: (TS28, RT-PCR)
- Rgs4: (TS28, RT-PCR); (TS28, knock-in reporter)
- Rgs5: (TS28, knock-in reporter) PMID:24194600; (TS28, knock-in reporter); 1 more
- Ric8a: (TS28, knock-in reporter) PMID:24194600
- Ric8b: (TS28, knock-in reporter) PMID:24194600
- Rilpl2: (TS28, knock-in reporter) PMID:24194600
- Rin3: (TS28, knock-in reporter) PMID:24194600
- Ripk1: (TS28, western) PMID:31519886
- Ripk3: (TS28, western) PMID:31519886
- Rln1 (relaxin 1): (TS28, knock-in reporter) PMID:24194600
- Rnaset2b: (TS28, knock-in reporter) PMID:24194600
- Rnf10: (TS28, knock-in reporter) PMID:24194600
- Rnf121 (ring finger protein 121): (TS28, knock-in reporter) PMID:24194600
- Rnf13 (ring finger protein 13): (TS28, knock-in reporter) PMID:24194600
- Rnf25: (TS28, knock-in reporter) PMID:24194600
- Rorc: (TS28, northern) PMID:10875923
- Rpl10a: (TS28, western) PMID:7609734; (TS28, northern) PMID:7609734
- Rrp8 (ribosomal RNA processing 8): (TS28, knock-in reporter) PMID:24194600
- Rtl1 (retrotransposon Gaglike 1): (TS28, RT-PCR) PMID:15716091
- Rtl3: (TS28, RT-PCR) PMID:15716091
- Rtl4: (TS28, RT-PCR) PMID:15716091
- Rtl5: (TS28, RT-PCR) PMID:15716091
- Rtl6: (TS28, RT-PCR) PMID:15716091
- Rtl9: (TS28, RT-PCR) PMID:15716091
- Rtn1 (reticulon 1): (TS28, immunohistochemistry) PMID:33542915
- Rufy3: (TS28, knock-in reporter) PMID:24194600
- Ryk: (TS28, northern) PMID:8034026
- Ryr2: (TS28, knock-in reporter) PMID:24194600
- S1pr4: (TS28, RT-PCR)
- Sarm1: (TS28, RT-PCR) PMID:17724133
- Sart1: (TS28, knock-in reporter) PMID:24194600
- Sart3: (TS28, northern) PMID:10761712
- Satb1: (TS28, knock-in reporter) PMID:24194600
- Scamp5 (secretory carrier membrane protein 5): (TS28, knock-in reporter) PMID:24194600
- Scara5: (TS28, immunohistochemistry) PMID:23499552
- Scn11a: (TS28, RT-PCR)
- Scn9a: (TS28, RT-PCR)
- Scpep1: (TS28, immunohistochemistry) PMID:16461364
- Sdc2: (TS28, knock-in reporter) PMID:24194600
- Sdc4: (TS28, knock-in reporter) PMID:24194600
- Sdha (succinate dehydrogenase complex, subunit A, flavoprotein (Fp)): (TS28, knock-in reporter) PMID:24194600
- Sds: (TS28, RT-PCR) PMID:15757516
- Sdsl: (TS28, RT-PCR) PMID:15757516
- Sema5a: (TS28, RT-PCR); (TS28, knock-in reporter)
- Sema6c: (TS28, RT-PCR)
- Sesn1: (TS28, knock-in reporter) PMID:24194600
- Sfxn1: (TS28, knock-in reporter) PMID:24194600
- Siglec15 (sialic acid binding Ig-like lectin 15): (TS28, RT-PCR) PMID:30833750
- Sipa1l1: (TS28, knock-in reporter) PMID:24194600
- Slc15a3: (TS28, knock-in reporter) PMID:24194600
- Slc18a1: (TS28, RT-PCR)
- Slc25a21: (TS28, RT-PCR) PMID:19825180
- Slc2a2: (TS28, knock-in reporter) PMID:24194600
- Slc6a11: (TS28, RT-PCR)
- Slc6a9: (TS28, RT-PCR)
- Slc75a1: (TS28, knock-in reporter) PMID:24194600
- Slc7a8: (TS28, RT-PCR)
- Slc9a6 (solute carrier family 9 (sodium/hydrogen exchanger), member 6): (TS28, knock-in reporter); (TS28, RT-PCR)
- Smad4: (TS28, northern) PMID:9420335
- Snapin: (TS28, knock-in reporter) PMID:24194600
- Snrk: (TS28, RT-PCR) PMID:12234663
- Snrpa1: (TS28, northern) PMID:12036604
- Snx18: (TS28, knock-in reporter) PMID:24194600
- Snx3: (TS28, knock-in reporter) PMID:24194600
- Sobp: (TS28, RT-PCR) PMID:18579736
- Sorl1: (TS28, knock-in reporter) PMID:24194600
- Sort1: (TS28, knock-in reporter) PMID:24194600
- Sox18: (TS28, knock-in reporter) PMID:24194600
- Sparcl1 (SPARC-like 1): (TS28, RNA in situ) PMID:9199668
- Spata2: (TS28, RT-PCR) PMID:36640323
- Spi1: (TS28, knock-in reporter) PMID:24194600
- Spin1: (TS28, knock-in reporter) PMID:24194600
- Srp9: (TS28, knock-in reporter) PMID:24194600
- Sst: (TS28, knock-in reporter) PMID:24194600
- Sstr1: (TS28, RT-PCR)
- Stard10: (TS28, knock-in reporter) PMID:24194600
- Stk17b (serine/threonine kinase 17b (apoptosis-inducing)): (TS28, RNA in situ) PMID:16517594
- Stk38: (TS28, knock-in reporter) PMID:24194600
- Strn3: (TS28, knock-in reporter) PMID:24194600
- Strn4: (TS28, knock-in reporter) PMID:24194600
- Tada1: (TS28, knock-in reporter) PMID:24194600
- Tbata: (TS28, immunohistochemistry) PMID:11196687; (TS28, RT-PCR) PMID:11196687
- Tgfbr1: (TS28, knock-in reporter); (TS28, RT-PCR)
- Tgfbrap1: (TS28, RT-PCR) PMID:20961651
- Tgm3: (TS28, knock-in reporter) PMID:24194600
- Tha1: (TS28, RT-PCR) PMID:15757516
- Thbs4: (TS28, RT-PCR)
- Themis: (TS28, northern) PMID:19597498
- Thra: (TS28, knock-in reporter) PMID:24194600
- Thsd4: (TS28, RT-PCR) PMID:19940141
- Timp3: (TS28, knock-in reporter) PMID:24194600
- Tiprl: (TS28, knock-in reporter) PMID:24194600
- Tlr2: (TS28, RT-PCR)
- Tmco6: (TS28, knock-in reporter) PMID:24194600
- Tmed3: (TS28, knock-in reporter) PMID:24194600
- Tmem158: (TS28, RT-PCR) PMID:16964279
- Tmem222: (TS28, knock-in reporter) PMID:24194600
- Tmem26: (TS28, RT-PCR) PMID:21980401
- Tmem51: (TS28, knock-in reporter) PMID:24194600
- Tmod2: (TS28, knock-in reporter) PMID:24194600
- Tmprss13: (TS28, RT-PCR)
- Tmx2: (TS28, knock-in reporter) PMID:24194600
- Tnc (tenascin C): (TS28, immunohistochemistry) PMID:7687262; (TS28, western) PMID:7687262
- Tnfrsf1a: (TS28, knock-in reporter) PMID:24194600
- Tnfsf11: (TS27, immunohistochemistry) PMID:22354913
- Tnip1: (TS28, knock-in reporter) PMID:24194600
- Tnxb: (TS28, knock-in reporter) PMID:24194600
- Toe1: (TS28, knock-in reporter) PMID:24194600
- Tor1aip1: (TS28, knock-in reporter) PMID:24194600
- Tpcn1: (TS28, knock-in reporter) PMID:24194600
- Tpp1: (TS28, RT-PCR)
- Tpsab1: (TS28, RT-PCR) PMID:14583634
- Tpsb2: (TS28, RT-PCR) PMID:14583634
- Trim39: (TS28, knock-in reporter) PMID:24194600
- Trp53: (TS28, knock-in reporter) PMID:24194600
- Trpc5 (transient receptor potential cation channel, subfamily C, member 5): (TS28, knock-in reporter) PMID:24194600
- Trpc6: (TS28, knock-in reporter) PMID:24194600
- Trpm7: (TS28, knock-in reporter) PMID:24194600
- Tspan11: (TS28, knock-in reporter) PMID:24194600
- Tspan18: (TS28, knock-in reporter) PMID:24194600
- Tspo (translocator protein): (TS28, RT-PCR) PMID:19729679
- Twsg1: (TS28, RT-PCR); (TS28, northern) PMID:11420619
- Txk: (TS28, northern) PMID:7829530
- Txnl1: (TS28, RNA in situ) PMID:16438969
- Ube2b: (TS28, knock-in reporter) PMID:24194600
- Ube2g1: (TS28, knock-in reporter) PMID:24194600
- Ube2j1: (TS28, knock-in reporter) PMID:24194600
- Ube2l3: (TS28, northern) PMID:8901595
- Ube2o: (TS28, knock-in reporter) PMID:24194600
- Ube3c: (TS28, knock-in reporter) PMID:24194600
- Usp3: (TS28, knock-in reporter) PMID:24194600
- Usp38: (TS28, knock-in reporter) PMID:24194600
- Uts2: (TS28, knock-in reporter) PMID:24194600
- Vamp8: (TS28, knock-in reporter) PMID:24194600
- Vcam1: (TS28, immunohistochemistry) PMID:17628549; (TS27, immunohistochemistry) PMID:17628549
- Vps13c: (TS28, knock-in reporter) PMID:24194600
- Vps39: (TS28, western) PMID:20961651; (TS28, RT-PCR) PMID:20961651; 1 more
- Vsir: (TS28, immunohistochemistry) PMID:21768399
- Wdr12: (TS28, knock-in reporter) PMID:24194600
- Whamm: (TS28, knock-in reporter) PMID:24194600
- Wnk1: (TS28, RNA in situ) PMID:23451271
- Xcr1: (TS28, knock-in reporter); (TS28, RT-PCR)
- Xpnpep3: (TS28, knock-in reporter) PMID:24194600
- Ylpm1: (TS28, knock-in reporter) PMID:24194600
- Zbtb4: (TS28, knock-in reporter) PMID:24194600
- Zbtb43: (TS28, knock-in reporter) PMID:24194600
- Zfp346: (TS28, knock-in reporter) PMID:24194600
- Zfp420: (TS28, knock-in reporter) PMID:24194600
- Zfp60: (TS28, knock-in reporter) PMID:24194600
- Zfp932: (TS28, RT-PCR) PMID:21177534
- Zwilch: (TS28, knock-in reporter) PMID:24194600

Further genes annotated to more specific terms (153):
Abca3, Ace, Acsl5, Actg1, Acvr1, Adam8, Adra2a, Afap1l2, AI837181, Aldoa, Amigo3, Aph1a, Arap1, Arf1, Arhgef15, Arih2, Atp6v0a4, Axin2, Bacc1, Bcl7b, Bmi1, C1qtnf7, C9orf72, Casc3, Caskin2,
Cavin3, Ccl17, Ccl19, Ccl21a, Ccl21b, Ccl21c, Ccl22, Ccl25, Ccl5, Ccl9, Ccnt2, Cdk9, Cdkn1a, Ch25h, Cldn12, Coro1a, Cxcl12, Cyp7b1, Ddx39a, Dnase1l2, Dpm3, Dtx3l, Edn2, Elmo3, Emg1,
Erf, Etfbkmt, Evi2b, F13a1, Fam20a, Frmd4b, Fth1, Fzd2, Fzd4, Gata3, Gna13, Gpr20, Gpx1, Ift43, Igfbp7, Il33, Il6ra, Inf2, Inpp5e, Klf9, Lama4, Lamtor1, Lef1, Lrrfip1, Lta,
Lum, Ly6e, Madcam1, Map3k8, Mettl28, Mpzl1, Mrc1, Ms4a3, Ncoa1, Ncoa5, Nfil3, Nkx2-3, Nmral1, Nr1h3, Nudt14, Nup62, Orai1, Osmr, Oxtr, P2ry13, Parp1, Parp11, Parp14, Parp9, Pcdh18,
Penk, Phpt1, Pigq, Pom121, Prelp, Prg3, Prr15l, Psap, Ptma, Ptpn14, Pum2, Rabl6, Ranbp2, Rasd1, Rbp4, Reg2, Rln3, Rrm1, Runx1, Runx2, Sacm1l, Samd9l, Septin5, Sgpl1, Siglec1,
Sik1, Slc39a5, Slc45a3, Smim8, Snai2, Socs1, Srsf11, Synm, Tatdn2, Tdrp, Thbd, Thbs1, Tmem119, Tmem184b, Tmub2, Tnfsf10, Tnpo2, Trim59, Tyms, Ube2e2, Vti1a, Wbp1l, Ypel3, Zbtb5, Zfp871,
Zfyve21, Zhx3, Zzef1
